Gene list: 20622163-TableS2
Species: Homo sapiens
Database: Harmonizome dataset GeneSigDB Published Gene Signatures
Study: PMID:20622163
Link: http://genesigdb.org/genesigdb/signaturedetail.jsp?signatureId=20622163-TableS2
Set type: PubMedID
Association: gene-PubMedID associations by PubMedID of publication reporting gene signature
Measurement: association by data aggregation

Genes (58):
PGBD5, P4HA2, GLRB, PER1, GTF2E1, CAD, CREB3L2, GP2, SELENOW, TAF5L, GFRA2, TM6SF1, STX7, CKAP4, AIP, EVL, CCKBR, TCP11, CLCN6, ARF5, TFEC, A2M, SIX3, PPP3CB, PPT2,
MOG, NR1H4, SSH3, ST14, CNNM4, WARS1, MEP1A, PDLIM4, PCDH18, P2RX2, ADCY4, MDK, SUGP1, SH3GLB1, PSD, TENT2, ARL11, CDH1, GRIPAP1, MTVR2, PRRC2A, CRYGD, USP20, COQ3, CYP8B1,
SEPHS2, MAPKBP1, FAIM2, CRELD1, TYROBP, BAD, RPL41, RPS6KA2
